Organism: Homo sapiens
Source: Harmonizome dataset Pathway Commons Protein-Protein Interactions
Set type: interacting protein
Association: protein-protein associations from low-throughput or high-throughput protein-protein interaction data
Measurement: association by data aggregation

Genes (67):
IGFBP4, IDE, CTNNA1, CCN3, PTPN11, BCAR1, HRAS, KLK2, TF, PIK3CA, CTNND1, E2F1, VTN, INSR, IRS2, PRKCQ, CTSG, RPS6KB1, PXN, PAPPA2, IGSF1, PRKCA, SRC, IGFBP5, IGFBP6,
IRS1, IGFBP1, IGFBP7, GZMH, IGFBP3, MAPK3, FN1, PELP1, GHRL, SHC1, JUP, KLK1, ITGB3, F2, PRKCE, IGFBP2, CTSB, HNF4A, MAPK1, PRKCD, MMP1, CCN5, IGF1R, PLG, PIK3R1,
CTNNB1, PRKD1, IRS4, MMP2, KLKB1, ITGAV, PRKCH, IGFALS, PRKCB, PAPPA, PRKCG, CRK, ESR1, CRKL, CDH1, KLK13, KLK3

Set: IGF1
insulin-like growth factor 1 (somatomedin C). The protein encoded by this gene is similar to insulin in function and structure and is a member of a family of proteins involved in mediating growth and development. The encoded protein is processed from a precursor, bound by a specific receptor, and secreted. Defects in this gene are a cause of insulin-like growth factor I deficiency. Several transcript variants encoding different isoforms have been found for this gene.[provided by RefSeq, Mar 2009] (NCBI Entrez Gene Database, 3479)
Link: http://www.ncbi.nlm.nih.gov/gene/3479
